Organism: Rattus norvegicus
Source: Alliance of Genome Resources disease annotations
Evidence codes: IEA electronic annotation; IMP mutant phenotype

Associated genes (12):
- Aoc3 (amine oxidase, copper containing 3): implicated, IMP PMID:16397885
- Atp7a (ATPase copper transporting alpha): implicated via orthology, IEA based on Atp7a (Mmu)
- Edn2 (endothelin 2): marker via orthology, IEA based on EDN2 (Hsa)
- Efemp2 (EGF-like fibulin extracellular matrix protein 2): implicated via orthology, IEA based on EFEMP2 (Hsa), Efemp2 (Mmu)
- Eln (elastin): implicated via orthology, IEA based on ELN (Hsa)
- Fbn1 (fibrillin 1): implicated via orthology, IEA based on FBN1 (Hsa)
- Hdac4 (histone deacetylase 4): marker via orthology, IEA based on HDAC4 (Hsa)
- Klf15 (KLF transcription factor 15): implicated via orthology, IEA based on Klf15 (Mmu)
- Mir145 (microRNA 145): marker via orthology, IEA based on MIR145 (Hsa)
- Ptger4 (prostaglandin E receptor 4): marker via orthology, IEA based on PTGER4 (Hsa)
- Serpine1 (serpin family E member 1): implicated, IMP PMID:9697825
- Spp1 (secreted phosphoprotein 1): marker via orthology, IEA based on SPP1 (Hsa)

Further genes annotated to more specific terms (89):
- Crp (C-reactive protein)
- Kng1 (kininogen 1)
- Actg1-ps4 (actin, gamma 1, pseudogene 4)
- Ehf (ets homologous factor)
- Mfap5 (microfibril associated protein 5)
- RT1-Db1 (RT1 class II, locus Db1)
- Dab2ip (DAB2 interacting protein)
- Casp3 (caspase 3)
- Timp3 (TIMP metallopeptidase inhibitor 3)
- Actc1 (actin, alpha, cardiac muscle 1)
- Col1a1 (collagen type I alpha 1 chain)
- Myh11 (myosin heavy chain 11)
- Folh1 (folate hydrolase 1)
- Ormdl2 (ORMDL sphingolipid biosynthesis regulator 2)
- Postn (periostin)
- Cxcl9 (C-X-C motif chemokine ligand 9)
- Miat (myocardial infarction associated transcript)
- Adam10 (ADAM metallopeptidase domain 10)
- Nr1h3 (nuclear receptor subfamily 1, group H, member 3)
- Ormdl3 (ORMDL sphingolipid biosynthesis regulator 3)
- Hmox1 (heme oxygenase 1)
- Ezh2 (enhancer of zeste 2 polycomb repressive complex 2 subunit)
- Timp4 (TIMP metallopeptidase inhibitor 4)
- Csf2 (colony stimulating factor 2)
- Itgam (integrin subunit alpha M)
- Ace (angiotensin I converting enzyme)
- Mmp14 (matrix metallopeptidase 14)
- Mmp3 (matrix metallopeptidase 3)
- Cxcr3 (C-X-C motif chemokine receptor 3)
- Sod2 (superoxide dismutase 2)
- Actb (actin, beta)
- Mmp13 (matrix metallopeptidase 13)
- Nnmt (nicotinamide N-methyltransferase)
- Tyms (thymidylate synthetase)
- Il10 (interleukin 10)
- Acta2 (actin alpha 2, smooth muscle)
- Faslg (Fas ligand)
- Ifng (interferon gamma)
- RT1-Ba (RT1 class II, locus Ba)
- Mmp12 (matrix metallopeptidase 12)
- Thsd4 (thrombospondin type 1 domain containing 4)
- Lox (lysyl oxidase)
- Ccl2 (C-C motif chemokine ligand 2)
- Tgfb3 (transforming growth factor, beta 3)
- Foxe3 (forkhead box E3)
- Mthfr (methylenetetrahydrofolate reductase)
- Mylk (myosin light chain kinase)
- Mthfd1 (methylenetetrahydrofolate dehydrogenase, cyclohydrolase and formyltetrahydrofolate synthetase 1)
- Sell (selectin L)
- Mmp9 (matrix metallopeptidase 9)
- Pla2g7 (phospholipase A2 group VII)
- Mmp1b (matrix metallopeptidase 1b (interstitial collagenase))
- Apoe (apolipoprotein E)
- Slc19a1 (solute carrier family 19 member 1)
- Adam17 (ADAM metallopeptidase domain 17)
- Actbl2 (actin, beta-like 2)
- Fto (FTO, alpha-ketoglutarate dependent dioxygenase)
- Pon1 (paraoxonase 1)
- Mtrr (5-methyltetrahydrofolate-homocysteine methyltransferase reductase)
- Ahcy (adenosylhomocysteinase)
- Prkg1 (protein kinase cGMP-dependent 1)
- Mmp8 (matrix metallopeptidase 8)
- P2ry12 (purinergic receptor P2Y12)
- Itgav (integrin subunit alpha V)
- Tgfbr1 (transforming growth factor, beta receptor 1)
- Adm (adrenomedullin)
- Flna (filamin A)
- Timp1 (TIMP metallopeptidase inhibitor 1)
- Mmp1 (matrix metallopeptidase 1)
- Col6a3 (collagen type VI alpha 3 chain)
- Mtr (5-methyltetrahydrofolate-homocysteine methyltransferase)
- Mir140 (microRNA 140)
- Actg1 (actin, gamma 1)
- RT1-Db2 (RT1 class II, locus Db2)
- Nos2 (nitric oxide synthase 2)
- Acta1 (actin, alpha 1, skeletal muscle)
- Cxcl10 (C-X-C motif chemokine ligand 10)
- Smad3 (SMAD family member 3)
- Actg2 (actin gamma 2, smooth muscle)
- Mir363 (microRNA 363)
- Sort1 (sortilin 1)
- Smad2 (SMAD family member 2)
- Actg1l1 (actin, gamma 1 like 1)
- Mmp2 (matrix metallopeptidase 2)
- Tgfbr2 (transforming growth factor, beta receptor 2)
- Tgfb2 (transforming growth factor, beta 2)
- Timp2 (TIMP metallopeptidase inhibitor 2)
- Il1b (interleukin 1 beta)
- Mapk8 (mitogen-activated protein kinase 8)

Disease: aortic aneurysm
An aortic disease that is characterized by an enlargement (dilation) of the aorta to greater than 1.5 times normal size.
Identifier: DOID:3627
Synonyms: Aortic Aneurysms; AORTIC DILATATION
Parent terms: is a aortic disease; is a Aneurysm
Child terms with annotated genes: Loeys-Dietz syndrome (8); thoracic aortic aneurysm (40); abdominal aortic aneurysm (56)
